COPII-coated vesicle budding
Sus scrofa, Gene Ontology annotations

The evagination of an endoplasmic reticulum membrane, resulting in formation of a COPII-coated vesicle.

Identifier: GO:0090114
Parent terms: is a vesicle budding from membrane; part of endoplasmic reticulum to Golgi vesicle-mediated transport
Child terms with annotated genes: COPII vesicle coat assembly (10); COPII-coated vesicle cargo loading (14)
Aspect: biological process
Evidence codes: IBA biological aspect of ancestor; IEA electronic annotation

Genes annotated directly (4):
- SEC23A (SEC23 homolog A, COPII coat complex component): involved in, IEA
- SEC13 (SEC13 homolog, nuclear pore and COPII coat complex component): involved in, IBA
- VAPB (VAMP associated protein B and C): involved in, IEA
- SEC23B (SEC23 homolog B, COPII coat complex component): involved in, IEA

Further genes annotated to more specific terms (19):
CIDEB, SEC24D, LRRK2, MAPK15, SEC31A, PREB, SAR1B, SEC16A, TFG, SEC24C, TBC1D20, SAR1A, MIA3, KLHL12, SCAP, SURF4, SEC24A, CUL3, SEC24B
